# SREBF2 (sterol regulatory element binding transcription factor 2)

Organism: Homo sapiens
Source: ChEA3 tissue library, retina
Content: genes co-expressed with the factor in samples of this tissue

Co-expressed genes (300):
ZDHHC9, CSNK1E, NKIRAS2, KMT2B, SEMA4G, PTOV1, LSS, BCR, AGPAT1, ZMYM3, TM6SF2, FDFT1, CCDC97, MT-CO1, ARL8A, NIPSNAP1, PI4KAP2, RTL6, DOT1L, MED24, VSIG10L, DOK4, MT-CO3, C19orf12, CTDNEP1,
PRRC2A, GABARAP, FGD1, MAGED1, FOXP4, PCGF2, UBA1, NATD1, BAG6, EDC3, TBC1D10B, MIEF1, SOX9, ZCCHC3, EIF3L, EBF4, BCRP3, PI4KA, FADS2, GYG2, MORC2, SEPTIN5, ARNT2, PSENEN, PCED1A,
PATZ1, LRRC75B, DERL3, CIC, ZFAND3, SYMPK, PCBP1, MAGED4, DHCR7, CDK16, CLEC18A, STRN4, RNF167, HECTD3, TUBB4A, MAPK7, MPND, ZNF592, NSDHL, PPP1R11, POLDIP3, VPS16, GRAMD1A, TBC1D13, NXN,
STARD3, SAMD10, UBFD1, RPAP1, SQLE, YIPF3, PRKACA, SHBG, SEC14L1, DLGAP4, SRC, TSPAN6, RNF44, FADS1, NPEPL1, AAR2, SMARCA4, PIANP, TSC2, ATP5PO, MMP15, ZNF710, QARS, RBPMS2, NAGA,
TOP3B, RAB33A, ACTMAP, SAMD4B, PYGO2, DVL3, BCORL1, BAHD1, DCAF7, SMARCB1, CIB2, ABR, MED12, CD276, APLP1, LRRC3, PLXNB1, CCDC120, MSMO1, ZMIZ2, DESI1, ZBED4, RNF5, RNF123, EPS15L1,
LZTR1, CLEC18C, WIPF2, RAB5B, FAM32A, ERG28, BAIAP2L2, MED25, SF1, ALG12, MAZ, SGSM3, AMER1, SIN3B, MAGED4B, UBE2R2, CRB3, DGCR2, BRME1, HSBP1, ZBED3, PIK3R2, GRIK5, ANO8, PBX3,
AKT2, H3P16, UBE2G1, PIGU, FUZ, TRO, WIZ, PAFAH1B3, RPS11, TBL1X, SPG21, CSNK1D, SUPT6H, TATDN2, CERK, MAMLD1, CTD-2583A14.11, FCHO1, FBXO7, ZNF473, B4GALT3, MAGED2, TMUB2, CADM4, STRADA,
PDIA2, RUSF1, PTPN23, ANKRD52, COMMD6, UBQLN4, SIRT2, SULT1A2, HIRA, PLA2G3, CTD-2369P2.12, RPL10, APEX1, MLLT1, SLC5A6, MAPRE1, SLC19A1, PGAP4, ZFYVE1, CELSR2, IDI1, SPNS2, PAK6, SOX12, IDH2,
MAB21L2, PSKH1, PIP5K1C, SAMM50, TMEM184B, IFT27, TNFRSF18, PUDP, CHKB, SAP30BP, ADRA1D, EEIG1, AC011043.1, ATP13A1, TMEM151A, DELE1, TM7SF2, GPX7, PLCG1, MRPL45, TMC6, COX7A2L, DBI, PRR5, PHETA2,
RPL36A, ERGIC3, LPAR2, DERL2, CERS1, PLAGL2, PTPN1, REC8, GIT1, RBP1, SF3A2, TSPYL3, SUFU, GGA3, SMO, HID1, SMARCD3, RTL5, ALPK3, TJAP1, UBE2E2, GSK3A, EMILIN3, NECTIN2, SPNS3,
NUP62, RPL39, TDRP, MTSS2, EIF3D, NRBP1, AAAS, EIF3C, PRAF2, RAI1, RNF185, TMEM164, RPL18, IL17REL, SLC9A8, TBC1D14, OCRL, FOXO4, PPIL2, NEO1, TMEM198B, TBKBP1, ABCA2, IL17RD, MYRF,
CHTF8, BAHCC1, ATP5MC2, ELAVL1, CLPTM1, GRB2, MPDU1, CACNG1, AP2B1, ARMCX6, ASB12, CRTC2, SLC25A23, NT5DC2, PLEKHG6, TGIF2, EFNB3, PDK2, EXOC7, LIPE, USF2, UXT, AMOT, MEGF8, SNCA
